microRNA set: GO0001947 heart looping
Species: Homo sapiens
Database: miEAA, miRWalk GO mature

microRNAs (76):
- hsa-miR-15a-5p
- hsa-miR-424-5p
- hsa-miR-218-5p
- hsa-miR-106b-3p
- hsa-miR-940
- hsa-miR-215-5p
- hsa-miR-186-5p
- hsa-miR-1226-3p
- hsa-miR-183-5p
- hsa-miR-33a-5p
- hsa-miR-103a-3p
- hsa-miR-331-3p
- hsa-miR-30a-5p
- hsa-miR-223-3p
- hsa-miR-144-3p
- hsa-miR-324-3p
- hsa-miR-484
- hsa-miR-18a-3p
- hsa-miR-7-5p
- hsa-miR-20b-5p
- hsa-miR-324-5p
- hsa-miR-193b-3p
- hsa-miR-590-3p
- hsa-miR-378a-3p
- hsa-miR-23b-3p
- hsa-miR-192-5p
- hsa-miR-196a-5p
- hsa-miR-1-3p
- hsa-miR-22-3p
- hsa-miR-199b-5p
- hsa-miR-449a
- hsa-miR-18a-5p
- hsa-miR-93-3p
- hsa-miR-519c-3p
- hsa-miR-128-3p
- hsa-miR-26a-5p
- hsa-miR-181a-5p
- hsa-let-7b-5p
- hsa-let-7d-5p
- hsa-miR-34b-3p
- hsa-miR-155-5p
- hsa-miR-615-3p
- hsa-miR-210-3p
- hsa-miR-628-3p
- hsa-miR-21-5p
- hsa-miR-24-3p
- hsa-miR-122-5p
- hsa-miR-20a-5p
- hsa-miR-26b-5p
- hsa-miR-221-3p
- hsa-miR-206
- hsa-miR-200a-3p
- hsa-miR-378a-5p
- hsa-miR-342-3p
- hsa-miR-320a-3p
- hsa-let-7a-5p
- hsa-let-7c-5p
- hsa-miR-34c-5p
- hsa-miR-200b-3p
- hsa-miR-92a-3p
- hsa-miR-138-5p
- hsa-miR-107
- hsa-miR-17-5p
- hsa-miR-132-3p
- hsa-miR-129-5p
- hsa-miR-125b-5p
- hsa-miR-10b-5p
- hsa-miR-16-5p
- hsa-miR-562
- hsa-miR-877-5p
- hsa-miR-335-5p
- hsa-miR-326
- hsa-miR-338-3p
- hsa-miR-27b-3p
- hsa-miR-148b-3p
- hsa-miR-34a-5p
